SEC22B (Homo sapiens): relations recorded in MSigDB transcription factor motif sets

SEC22B has its expression controlled by HNF4A; NR2F2; PITX2.